Organism: Homo sapiens
Source: Harmonizome dataset TargetScan Predicted Conserved microRNA Targets
Set type: microRNA
Association: target gene-microRNA associations predicted using conserved miRNA seed sequences
Measurement: association by computational motif search

Genes (129):
FGB, SLCO2B1, RHOBTB1, PCDH19, SIAH2, ATXN7L3B, SOBP, KANK1, PARVA, ANKFY1, FRMPD4, CDC42EP3, FERMT3, RHBDL3, MDGA1, USP31, SPTBN1, RNF185, SYNPO2L, SEMA4C, RICTOR, ARHGAP44, DDX5, CREB3L2, PXN,
SPIN3, YY1, MRPL19, BBS9, RNF214, AHCYL2, RAB4B, AGFG1, SMG1, WIPF2, LINC02860, ZEB2, ANKRD52, RIPPLY1, CDC42BPA, PPP2R5B, LCOR, FHL1, PHLPP2, EIF4B, LUZP1, TRIM2, IPO9, BACE1, PRR15L,
AFF4, SMOC2, ZNF704, KALRN, SPATS2L, SF1, DEDD2, JAZF1, BNC2, LRFN3, ABHD4, ELK1, RBM25, PAQR5, NCBP3, PPP2R5D, PRR13, PAN3, MKNK1, LDB3, CSF1, YAF2, RIOX2, XPO6, MYPN,
TEAD1, MAPK9, CD47, DAAM2, GARRE1, RGS6, RAB3IL1, SIGMAR1, EHMT1, SAR1A, LEP, DESI1, ARHGAP26, MRPL43, DUSP4, HSPG2, FLNA, PTGFRN, RAP2C, DTX1, SLC17A7, PLLP, AFF2, ST6GALNAC4, STEAP3,
SCN1B, ADIPOR2, SPTY2D1, JADE1, SEPTIN11, EPHB2, SLCO3A1, GSK3B, IGSF9B, PDE4D, MLEC, MLLT6, SMURF1, PHETA1, SLC12A5, RIMKLA, LRRC55, ST3GAL2, LINC02898, RBM8A, CREB1, FLT1, SRGAP3, MARCHF3, MBNL3,
TRIQK, LPP, SYT2, SRRM4

Gene set: hsa-miR-4792
Link: http://www.targetscan.org/cgi-bin/targetscan/vert_70/targetscan.cgi?mirg=hsa-miR-4792
